# regulation of production of molecular mediator of immune response

Organism: Bos taurus
Source: Gene Ontology annotations
Aspect: biological process
Evidence codes: IEA electronic annotation

Any process that modulates the frequency, rate, or extent of the production of molecular mediator of immune response.

Genes annotated directly (1):
- TRAF2 (TNF receptor associated factor 2): involved in, IEA

Further genes annotated to more specific terms (76):
APOA1, APOA2, BCL6, CALHM6, CD226, CD244, CD74, CD81, CLEC7A, CLNK, DDX21, DENND1B, DHX36, EPHB2, F2RL1, FCRL3, FOXP3, FZD5, G3X886, GALNT2, HMCES, IL10, IL13, IL17A, IL18,
IL18R1, IL1B, IL21, IL4, IL5, IL6, INAVA, IRAK3, IRF5, KIT, KMT5B, KMT5C, LACC1, LAPTM5, MAD2L2, MSH2, MZB1, NLRP3, NOD2, NR4A3, PGC, PHB1, PHB2, PKP3, PLCG2,
PMS2, PTPN22, PTPRC, RIF1, RSAD2, SASH3, SEMA7A, SHLD1, SIRT1, SLC15A4, SMAD7, SPHK2, SUPT6H, TBX21, TFRC, TGFB1, TGFB2, TICAM1, TLR9, TNFSF13, TP53BP1, TRAF6, TRIM6, TRPM4, WNT5A,
XBP1

Identifier: GO:0002700
Parent terms: is a regulation of immune effector process; is a regulation of gene expression
Regulates: regulates production of molecular mediator of immune response
Child terms with annotated genes: regulation of immunoglobulin production (30); negative regulation of production of molecular mediator of immune response (11); positive regulation of production of molecular mediator of immune response (63); regulation of cytokine production involved in immune response (46); regulation of antimicrobial peptide production (2); regulation of granzyme B production (2)
